# Metabolism: insulin

Organism: Caenorhabditis elegans
Source: WormCat

Genes (40):
ins-1, ins-10, ins-11, ins-12, ins-13, ins-14, ins-15, ins-16, ins-17, ins-18, ins-19, ins-2, ins-20, ins-21, ins-22, ins-23, ins-24, ins-25, ins-26, ins-27, ins-28, ins-29, ins-3, ins-30, ins-31,
ins-32, ins-33, ins-34, ins-35, ins-36, ins-37, ins-38, ins-39, ins-4, ins-5, ins-6, ins-7, ins-8, ins-9, Y53F4B.10
